Organism: Homo sapiens
Source: Harmonizome dataset GO Biological Process Annotations 2025
Set type: biological process
Association: gene-biological process associations from curated gene annotations
Measurement: association by literature curation

Genes (13):
- STMN1 (stathmin 1)
- ARHGEF7 (Rho guanine nucleotide exchange factor 7)
- EML2 (EMAP like 2)
- DYRK1A (dual specificity tyrosine phosphorylation regulated kinase 1A)
- CDH5 (cadherin 5)
- CLIP3 (CAP-Gly domain containing linker protein 3)
- TUBB4A (tubulin beta 4A class IVa)
- STMN2 (stathmin 2)
- SNCA (synuclein alpha)
- TBCD (tubulin folding cofactor D)
- MAPRE1 (microtubule associated protein RP/EB family member 1)
- METAP2 (methionyl aminopeptidase 2)
- INPP5J (inositol polyphosphate-5-phosphatase J)

Set: negative regulation of microtubule polymerization
Any process that stops, prevents, or reduces the frequency, rate or extent of microtubule polymerization. (Gene Ontology, GO_0031115)
Link: http://amigo.geneontology.org/amigo/term/GO:0031115
